Organism: Homo sapiens
Source: miEAA, NPInter mature

microRNAs (1):
hsa-miR-200a-5p

microRNA set: b-catenin
